positive regulation of adenylate cyclase-inhibiting dopamine receptor signaling pathway
Bos taurus, Gene Ontology annotations

Any process that activates or increases the frequency, rate or extent of adenylate cyclase-inhibiting dopamine receptor signaling pathway.

Identifier: GO:1904992
Synonyms: positive regulation of dopamine receptor, adenylate cyclase inhibiting pathway; positive regulation of dopamine receptor, adenylyl cyclase inhibiting pathway; positive regulation of inhibition of adenylate cyclase activity by dopamine receptor signalling pathway; up regulation of adenylate cyclase-inhibiting dopamine receptor signaling pathway; up regulation of dopamine receptor, adenylate cyclase inhibiting pathway; up regulation of dopamine receptor, adenylyl cyclase inhibiting pathway
Parent terms: is a positive regulation of dopamine receptor signaling pathway; is a regulation of adenylate cyclase-inhibiting dopamine receptor signaling pathway
Regulates: positively regulates adenylate cyclase-inhibiting dopamine receptor signaling pathway
Aspect: biological process
Evidence codes: IEA electronic annotation

Genes annotated directly (1):
- PRMT5 (protein arginine methyltransferase 5): involved in, IEA
